Organism: Gallus gallus
Source: Gene Ontology annotations
Aspect: molecular function
Evidence codes: IEA electronic annotation; ISS sequence or structural similarity

Genes annotated directly (1):
- MINPP1 (multiple inositol-polyphosphate phosphatase 1): enables, IEA; ISS

Further genes annotated to more specific terms (1):
- PTEN (phosphatase and tensin homolog)

GO term: inositol pentakisphosphate phosphatase activity
Catalysis of the reaction: myo-inositol pentakisphosphate + H2O = myo-inositol tetrakisphosphate + phosphate.
Identifier: GO:0052827
Parent terms: is a inositol phosphate phosphatase activity
Child terms with annotated genes: inositol-1,3,4,5,6-pentakisphosphate 3-phosphatase activity (2)
